# GSC human tf ARCHS4 coexpression

Organism: Homo sapiens
Source: Enrichr library ARCHS4 TFs Coexp
Set type: genes whose expression correlates most with the named gene across public RNA-seq samples
Resource: http://amp.pharm.mssm.edu/archs4

Genes (299):
SLCO2A1, GJA1, YRDC, NALF2, TMEM14B, CPSF1P1, SERHL2, YWHAE, B4GALT4, LAPTM4A, PRAMEF14, CDK7, SIPA1L2, CYP51A1P3, TATDN2P1, CERS4, CXorf49B, CYP26A1, MSH6, FAM184A, MAGEB3, TPRX2, DUSP4, PITX2, MBD3L3,
RGS8, PLSCR2, FERMT2, GPR37, MYBPHL, PRAMEF11, GDF3, RP11-758I14.3, GPR78, SSX4B, DPH2, SEPHS2, CRIPTO3, PODXL, A4GALT, RPRM, LGR5, TRIM75, PABPC4L, HASPIN, EOMES, BPNT2, HNRNPCL2, SLC5A9, MCC,
TCEAL9, CECR7, PARD3, CAMKMT, RP11-402P6.12, VCX, CRIPTO, ATAD3B, MID1IP1, KLRG2, HNRNPCL3, ROR2, AEN, LEUTX, NPM3, RP11-565P22.6, LZTS1, ACTL8, RP11-88I21.1, PKM, AC226119.4, OXT, AGL, HNRNPCL4, ZIC3,
VCP, MSX2, RP11-113C12.4, CCNE1, CTC-518B2.8, HAPLN1, CCDC81, ARHGAP40, VCX3A, CTSV, PCDH10, CDH2, SLC2A3, ACKR3, RTN4RL1, PRAMEF4, LRRC3, GATA6, RBBP4, TRIP10, ZSCAN5B, NUDT4, LRRC37A12P, FZD7, SERPINE2,
GTF2IP4, DNAJC15, ENO1, GPRC5C, GRPR, C1DP2, GEMIN5, RP11-432M8.17, BMP2, SALL4, FOXQ1, OR5E1P, VCX3B, HAS2, FOXH1, FZD5, CCKBR, PRAMEF20, KRT18, PRAMEF12, ALG1L7P, CLDN19, PRAMEF15, MMP15, BNIP3P5,
NUDT4B, NUDT4P2, NAA11, SERTAD3, PORCN, DNMT3L, RBPMS2, DKK4, SACM1L, ERBB4, ZNF280A, PRAMEF25, P3H2, RP11-168P6.2, SKP2, MRPL22, FREM1, RP11-257K9.8, DIO3, TGIF1, CRB3, NPPB, SOX17, CPEB1, MBD3L2,
TEAD4, RP11-723O4.3, ZNF652P1, PRAMEF19, GATA4, TDRD7, CLDN6, SSX4, CFAP58, FAM151A, S100A13, PLSCR1, NANOGP1, ZSCAN4, DCPH1, RP11-807H22.6, NMNAT1P3, KLF17, RFPL2, FGF17, GPC4, CER1, TMEM135, ARHGAP42, SAE1,
PLPP1, ZNF735, DIAPH3, OOSP2, LRIG3, ATG5, COLEC12, RBM8A, RAB17, RP11-807H22.5, KHDC1L, MEPE, ZNF679, RP11-554D14.4, FOXR1, IDH1, B3GNT7, MIXL1, KLF8, CH507-9B2.2, LRIT2, SNHG33, NODAL, AL590763.16, GSTT2B,
OTX2, CXorf49, GRSF1, RHOBTB3, UBAP2, KRT8P50, ZNF571, STC1, STT3B, PRAMEF18, COL5A2, TRABD2B, CCNYL1, FST, TMEM92, PDCL3, SERPINB9, SLC25A13, SPIC, ADCY10, ZNF296, GCNT1, OVCH2, MYCT1, ST8SIA4,
KCNK12, PRAMEF22, RNF152, MRPS12, BECN2, ALG1L15P, ACSM4, FSCN1, ADAM19, DPPA3, CNTNAP2, SLC6A5, RP4-595K12.2, MANEA, LRATD2, PTGR1, AP1S2, PCSK9, PRAMEF5, ACOX3, ARHGEF16, SPMIP9, FZD8, SEMA3E, HS6ST1,
TRIM60, PDLIM1, NECTIN2, PRAG1, ARSL, DLX4, PRAMEF6, TEX13D, FLNB, LEFTY1, LRRN4, ADAM18, KRT8P39, TRIM53AP, PDZRN3, PRAMEF9, CCNG1, VRTN, USB1, FAM20A, IWS1, CALCR, TEAD2, RRP9, ARL4D,
LAPTM4B, DPPA3P2, SOAT2, PRDX1, TRIM51BP, SERINC5, EDA, PDHA1, SNAI1P1, NXN, GLIPR2, HS3ST6, RP13-726E6.2, AMMECR1, ITPRID1, VANGL1, CTB-25J19.1, MGST2, C13orf42, GYPB, KCNE2, MAGEB17, DACT2, KCNG1
